tripeptide transport
Rattus norvegicus, Gene Ontology annotations

The directed movement of a tripeptide, a compound containing three amino acids linked together by peptide bonds, into, out of or within a cell, or between cells, by means of some agent such as a transporter or pore.

Identifier: GO:0042939
Parent terms: is a oligopeptide transport
Child terms with annotated genes: glutathione transport (13); tripeptide transmembrane transport (9)
Aspect: biological process
Evidence codes: IEA electronic annotation

Genes annotated directly (1):
- Slc15a1 (solute carrier family 15 member 1): involved in, IEA

Further genes annotated to more specific terms (14):
Abcc1, Gja1, Slc25a40, Slc25a39, Abcg2, Slc7a11, Abcc4, Slc22a8, Slc13a3, Slc15a2, Nherf1, Mgst1, Abcc2, Abcc5
